GO term: cardiac neural crest cell development involved in outflow tract morphogenesis
Species: Macaca mulatta
Database: Gene Ontology annotations
Description: The process aimed at the progression of a cardiac neural crest cell over time, from initial commitment of the cell to its specific fate, to the fully functional differentiated cell that contributes to the shaping of the outflow tract.
Identifier: GO:0061309
Parent terms: is a cardiac neural crest cell development involved in heart development; part of outflow tract morphogenesis
Child terms with annotated genes: cardiac neural crest cell migration involved in outflow tract morphogenesis (5)
Aspect: biological process
Evidence codes: IEA electronic annotation

Genes annotated directly (2):
- HAND2 (heart and neural crest derivatives expressed 2): involved in, IEA
- JAG1 (jagged canonical Notch ligand 1): involved in, IEA

Further genes annotated to more specific terms (5):
- PITX2 (paired like homeodomain 2)
- EDNRA (endothelin receptor type A)
- EDN1 (endothelin 1)
- CDC42 (cell division cycle 42)
- FOLR1 (folate receptor alpha)
